Organism: Mus musculus
Source: Enrichr library TargetScan microRNA 2017
Set type: predicted targets of a microRNA
Resource: http://www.targetscan.org/

Genes (1839):
Krt9, Arrdc4, Kcnn3, Pctp, Or5k1, Cdh23, ZNF831, Rapgef1, Cdc42ep3, Xpa, Tmem250, Eps15, Sox12, Shtn1, Reg3g, Gfer, Xpo6, Fam107a, Mpzl1, C8ORF46, Ddx21, Chrna2, Prpf4b, Onecut2, Gja3,
Fbxo30, Apcdd1, Wwc2, Stra6, Baiap2, Metap2, Nox4, Rnf10, Socs4, Wdr7, Cacna1g, Akap5, DAZ1, Kif21b, Tmed9, Slc5a7, Arhgef5, Irgq, DAZ4, Kctd9, Rgs5, Lman1, Rap2b, Zfp507, Nkd2,
Tmem132c, Trmt2b, Endou, Sdr9c7, DAZ2, Tnks, Clca2, Magt1, Zfp64, Entpd7, Snapc5, Inhbc, Smoc2, Akirin1, Naa25, Shisa6, Etnk1, Traf3, Six3, Nipa2, Tlcd5, Cdh8, NOTCH2NL, Atxn1, Cldn11,
Paqr8, Ppp1r21, Gpt2, C10ORF76, Ip6k3, Naa11, Arid4b, Icos, Mavs, ZNF234, Dnah5, Phf21a, Nfib, SSX2B, Marveld3, Dmrt2, Lsm14b, Gpr146, Rbbp4, Yipf5, Rora, Nln, Spg7, Ccdc68, Bend4,
Tec, Nr4a3, Agtr1a, Pitpna, Sema6d, Uhmk1, Ajap1, Epha3, Tnfrsf8, Timm8a1, Nr4a2, Slc46a1, Ankrd29, Ntm, Msn, Strap, Kctd5, Saxo6, Efcc1, Akap8, Timm10b, Rnls, Pik3r5, Vav3, Unc119b, Tex35,
Parp9, Arg2, C6ORF106, Fut4, Ears2, Smoc1, Kcmf1, Tfcp2l1, Tram2, Rad17, C12ORF74, Dmkn, Rad51ap1, CXORF40A, Tmem14a, Fgf7, Msrb3, Elk4, Enoph1, Asl, Patj, Smcr8, Zfp322a, Plag1, Lgi2,
Actr3, Tcf4, Cep72, Zmym2, Klhl18, LCE1A, Camk2b, Shisal1, Kif24, Lemd3, Hapln4, Cd47, Eif4ebp2, Lcor, Syt2, Chst10, Arhgap20, Fbxo32, Mamdc4, Arf6, Gjb3, Gjc1, Pdzrn3, Arel1, Dbndd1,
Slc35f2, Mgat3, KIAA1217, Maoa, C22ORF24, Megf9, Slc25a25, U2af1, Kcnj6, Ihh, Tada1, Celsr2, Rimklb, Osbpl5, Tacc1, Phf13, Pdgfra, Ssh1, Slc38a2, Pkdrej, Etv6, Ece1, C8ORF44, Xkr5, Pikfyve,
Dpep1, Cgnl1, Hhip, Fgf12, Cntnap3, Zscan22, Nipbl, Slc6a3, Lsmem2, Hapln1, Zbtb32, Lcorl, Sp3, C22ORF46, Nf2, Ambra1, Kncn, Lypd6, Hcn4, Arhgap6, Slc2a5, Peak1, Ppp2r2a, Cd274, Dazl,
Cd164, Cebpa, Snx5, Sfxn5, Stum, Usp42, Chuk, Sox5, Arl4a, ZNF45, Ankrd52, Lrrc2, Fstl4, Sap30l, Erp44, C5ORF22, Spaca3, Nfyb, Dennd5b, Ptpn21, Ubqlnl, Ttbk2, Trim67, Ablim1, Kdm2b,
Nacc1, Gnas, Pola1, Atf7ip2, Phtf2, Pde8a, Asb14, Psma8, Nherf2, Npepps, Uqcrb, Macrod2, F2rl1, Slc30a8, Ncam1, Vipr2, Nkiras2, Tent4a, Polk, Sqle, Ndst3, Setd7, Reep2, Aifm1, Pip, Bnc2,
Asph, Cyb5b, Grem1, Cep120, Cspg4, Il17a, TPD52L3, Jrk, Samd4, Rspo1, B3gat3, Cxcl14, Igsf9b, Supt3, Mrap2, Asb16, Heatr1, Sobp, Man2a2, Lsamp, Epb41l3, Dclre1c, Ankrd34a, Rap1gap2, Ano5,
Ccny, Klhl42, Cd8b1, Ccdc117, Dusp4, Slc16a6, Acadm, Lingo3, Gpr45, Lin28b, Samd5, Irak3, Cdh10, Arb2a, Frzb, C11ORF71, Icosl, Myo1h, Mab21l3, ZNF546, Hao2, Tmem215, Icam1, Diras2, Smpd4,
Sptbn5, Znrf1, Thap2, Camk1g, LCE2D, Lipg, Slc40a1, Gpr12, Smad9, Extl2, Nudt3, Shank2, Parp2, Nefl, Fmo5, Pde1b, Rexo1, Kcnk3, Nrip3, Mst1r, KLK2, Ano9, Rpa2, Gja5, Ptpro,
Rnaseh2b, Hip1, Cux1, Gpn2, Grem2, Arf1, Nanos1, Sir2l1, Kcna1, SMR3B, Stk32b, Tsc1, Abl1, Rrp7a, Zfp326, Abhd2, Colgalt2, C1ORF87, Adprhl1, Mras, Esrp1, Syn1, Bltp3a, Pdzd7, Frmpd4,
Adnp, Glipr2, Lrp1b, Tmem87a, Arl16, Pgrmc2, Wdr48, Hes2, FCGR1B, Agpat3, Cadps, Sf3a1, Hydin, Pi15, Nkd1, Coa4, Il12b, Pah, ZNF275, Kcnj10, Ep400, Mtf1, Bend3, Aak1, Eepd1,
Fgf14, Crybb1, Cxcl9, Mprip, Pik3r1, Plekha6, Pik3r3, Dhx8, Ca13, Tmem33, Farp1, Vps41, Ddx6, Ubn2, Pou4f2, Stx11, Otub2, Xkr6, Fbxo46, Dok3, Tmem144, Dact2, Erg, Aen, Slc39a9,
Gpatch8, Srsf7, Pphln1, B3gnt5, Rab3b, Emb, Senp1, Ammecr1, Fhip2b, Cd84, B3gnt8, Pnma5, Arl5a, Bicd2, Pax7, Taf4b, Derl3, Pgr, Sec14l2, Marchf2, Colgalt1, Ralgps2, Zc3h12b, Mbd4, Nsd1,
Aldh5a1, Zbtb5, Dio2, Chp2, Sell, Kcne1, Rassf8, Rcor1, Kcnh1, Pls3, Phyhip, Dcc, Abcc6, Emcn, Atg4b, Kansl1l, Zmiz1, Lmx1b, Dido1, Mipol1, F5, Epn3, Patz1, Celsr1, Nkx3-1, Nebl,
Dkk2, Ghsr, Dlst, Zdhhc7, Clybl, Dclk3, Ddx3y, Epb41l1, Dazap2, Maml1, Cdh6, Cacna1e, ZNF747, Hyal1, B4galt6, Pcdh7, Pcsk2, Tmem214, Iqsec1, Kcnc1, Limch1, Tollip, Ube4a, C2ORF71, Rab27b,
Sfmbt1, Ildr2, Top2a, Mfge8, Vegfb, Ints4, Jam3, Antxr1, Polr1d, Tlk1, Tmed2, SIAH1, Derl1, Daam2, Grk3, Ikzf2, Kctd16, Odf2, Ksr1, Rreb1, Tmed5, U2surp, Hhex, Chd5, Rflnb,
Gria1, Muc15, Mxd4, Fbxo21, F9, Pi4kb, Smarcc1, Neurl1a, Tox2, Tmprss5, Serpinb13, Ppm1e, Casq2, Col24a1, Gcm1, Ncoa2, Drd5, Itgam, Gucd1, Clic5, Mctp2, Nsl1, Calml4, Hr, Smim19,
Sdc2, Akt2, Dtna, Lrrc55, Nit1, Bmp7, Dennd1a, Amigo2, Keap1, Serpinb5, Pcgf5, Slc35b4, Fto, Lin54, Dek, Stag2, Krtap2-4, Phip, Tcf7, Stx18, Katnal1, Ippk, Pde10a, Camk2a, Arhgef3,
Myf5, Scnn1a, Pip4k2a, Cds2, Pim1, Stmn4, Bcl11a, Tmem242, Pgd, Dnajc5, WASHC2C, Parm1, Pld2, Sall2, Kif5b, Lratd2, Tspan9, Krit1, Marcks, Nrp1, Klhl29, Tns1, Akap13, Sh3rf1, Zdhhc3,
Slc16a1, Wdr72, KLLN, Tmem50a, Kcnj9, Map3k13, Ap1s3, Lsmem1, Fam234b, Nsun4, FCGR1A, Cnot2, Grb10, Hdhd2, Myo1d, Adar, Smndc1, Ikzf1, Nudt4, Sbspon, Pgbd5, Slc9a8, Agtpbp1, Igf1r, Atp2b2,
Ldlrad4, Marchf5, Ccnl2, Sspn, Slc71a2, Sestd1, Kdm3b, Ppp1r12b, Tpx2, Lss, Zfc3h1, Ldlr, Ptprt, Btg2, Mob4, Krt77, Pmp22, Ankrd40, Ttc39c, Prrc2b, Sparc, Ttc9c, Scn7a, Sec24a, Pdpn,
Ikbkb, Snai3, Glis2, Tmcc1, Cntnap2, Myo5b, Gne, Rhoj, SSX5, Mllt3, Piezo2, Ank3, Sh2b3, Limk2, Tmod2, Zmynd19, Maml3, Tbc1d8b, Sgcb, Dcaf11, Ccser2, Des, Fcho1, Arc, Chst3,
Vsig4, Stx2, Cdcp1, Gp5, Smad1, Acp1, Copz1, Lysmd3, Cx3cl1, Rimkla, Tab2, Lrp8, Prex1, Rab6a, Cd2, Adamts18, Rbm18, Foxk1, Zfp207, Poglut1, Tm2d2, Thpo, Mtch2, Qsox2, Atp11a,
Gpc6, Unc13a, Ermp1, Usp9y, Tor1aip2, Hgsnat, Samd12, Vkorc1l1, Rpl41, Adam12, Rhbdf2, Trim44, Iqck, Nckap1l, Tmem218, Sim2, Adrb3, Smdt1, Ipo9, Mipep, Crtap, Klf12, Tgfbr2, Sesn2, Mr1,
Ss18l1, Rnf138, Fyb1, Slc46a3, Nfat5, Vamp1, Klf5, Kbtbd2, Nell2, Atp1b1, Epcam, Mkln1, Slc12a6, Slmap, Mllt6, Galnt10, Trps1, Klhl3, Phlda1, Fut9, Wdr37, Lrba, Slc7a6, Taf4, Celf1,
Celf2, Egln1, Pan3, Gdpd5, Cerk, Pkd1, Htra3, 2900026A02Rik, Vps36, Hnrnpa3, Nudt16, Plxnb1, Tshz2, Mtfmt, Rer1, Ap3m2, Akain1, Bend6, Tmod1, Antxr2, Cul1, Kctd4, Sh2d4a, Krt80, Riok2,
Hspb7, Retreg1, Lrrfip2, Pirt, Wwox, Trp53inp1, Dclk1, C9ORF47, Als2, Arpp21, Fam170b, Rasd2, Ppp1r9a, Scn5a, Ctxn3, Shisa9, Dph6, THAP9, Atosb, Brwd1, Tap1, Spry3, Eif2ak1, Akt3, Mblac1,
Jdp2, Adcy5, Pdcd11, Map3k2, Gucy2c, Sertad2, Klhl7, Shroom1, Nek11, Nr5a2, Cacng2, Esco2, Gria4, Xylt1, Foxk2, Faim2, Cbs, Dlg2, Pmepa1, Slc6a15, Acsbg1, Sv2b, Setd5, Stx12, Ube2ql1,
Ap2b1, Trpm8, Snx1, Mlc1, Plce1, Cd96, Vsx2, Kif26a, Prdm15, Inka2, Tll1, Clec2l, Myo19, Mbd1, Ctsh, Ints10, Igfbp5, Fgf5, Clec4f, C6ORF89, Scn8a, Smr3a, Nbr1, Timp3, Iapp,
Gen1, Cldn12, Sntb2, Myoz3, C16ORF54, Rb1, Mapk14, Ube2k, Stk38, Reep1, Disc1, Map3k12, Spta1, Casp7, Prpsap1, Slc24a4, Tmem41a, Pbx1, Tmem163, Nr2e1, Sgtb, Dbx2, Dynap, Gls2, Spry4,
Zbtb44, Pappa2, Clcn4, Setd4, Sec14l3, Pomt1, Spout1, Pafah1b1, Tcf21, Efnb3, Ptbp3, Gucy1b1, Cdc42ep4, Glra4, Fam181a, Helz, Zhx3, Sh3glb1, Hoga1, Herc2, Adipoq, Mesd, Cdk5r1, Osbpl2, Mstn,
Dag1, Prom2, Cd80, Abcg4, Cd93, Upb1, Thbd, Rab30, Nap1l1, Unc5d, Rapgef5, Myo6, Tut7, Acp2, C6ORF99, Nudt21, Kcnc4, Fermt2, Dqx1, A1cf, Col28a1, Pkd2l2, Sema4f, Agxt2, Slc6a17,
Smim20, Vgll2, Prelp, Ank, Disp3, Cdc25a, Nfia, Ntrk3, Pcdhb3, Grhl2, Rnf24, Cep104, Itpk1, H13, Stx3, Pclo, Pakap, Ppp1cb, Ddx4, Lrit3, Gatad2b, Nampt, Cxcl13, Sema3a, Dapp1,
Frmd4b, Gabrb3, Tshr, Prkca, Psme3ip1, Tbc1d24, Eya4, Mtmr3, Slitrk1, Srp9, Slc36a4, Grik2, Tubb3, Klhl5, Zcchc24, Tgfbr3, Jund, Kdm4a, Ube2b, Ccdc149, Rgs7bp, Tusc2, Mylip, Tmem71, Bmpr2,
Tmem181a, Aqp4, Dnajc27, Tcf20, Panx2, Gpr137b, Srsf2, Ina, G3bp2, Rbms3, Srrm3, Rpap2, Sypl2, Enox2, Tsn, Ticam2, Slc13a5, Srp68, Sgcd, Sbf2, ZNF345, Slc35f3, Zfp14, Gabra2, Zfp182,
Cmklr1, Chpf, Lrrtm4, Usp47, Cacnb4, Osgepl1, Jak1, KIAA0930, Vapb, Sik1, Gask1b, C14ORF28, Enpp7, Mrpl52, Ppih, Lhx6, Prdm10, Rab11fip4, Slc35d1, Vangl1, Eno4, Mettl8, Magi3, Rbl1, Vezf1,
Amer2, Csmd1, Arnt2, Cherp, Coro2a, Gemin5, Htatip2, Plxna4, Cebpg, Rnase9, Rapgef3, Capns1, Scube2, Zxdc, Il17rb, Prkce, Ehd2, Chm, Zc3h13, ZNF449, Rab3d, Steap4, Wfdc5, Zkscan2, Sez6l,
Ush2a, Dolpp1, Hmox2, Ss18, Gse1, Fmnl2, Zxda, Prpf38a, Brap, Mbd5, Atp1b4, Magi2, Tnfsf12, Caprin1, Plcb4, Zc3h7b, Gmeb2, Perp, Spsb4, Rims3, Fam241b, Oip5, Nckap1, Pink1, F8,
C1ORF21, Lgals3bp, C16ORF92, Armc1, Slc25a53, Adgrg5, Padi3, Kif3b, Reep6, Gdap1, Cfap97, Clxn, Abhd3, Srd5a2, Zdhhc23, Canx, Fbln1, Arhgap26, Sfmbt2, Gabra5, Slc26a4, Nsd2, CENPS-CORT, Cav2, Tet3,
Sorbs2, Stimate, Thsd4, Scaf11, Vsir, Necab1, Smarca4, Cisd2, Pafah1b2, Map4k5, Aff3, Slc9a9, Rbms2, Fam120c, Fiz1, Emilin3, Ralgapb, Igf2bp1, Tspan11, Kirrel2, Sik3, Marchf1, Fam120a, Xkrx, Cnst,
Zbtb7b, Mmrn1, Aqp1, Stk16, Tspan2, Ctxn1, PRR34, Prickle2, RPS10-NUDT3, Slc35f1, Npy2r, Emsy, Cd177, Tmprss11f, F2r, Ptpn2, Ccdc32, Tbc1d30, Krt13, Map7d3, Usp51, Ccdc190, Mageb16, Slc1a1, Gpr180,
Rab11a, Hook1, Tmem207, Erlec1, Efna5, Fam114a1, Cln6, Chd4, C9ORF3, Plpp5, Kcna6, Cstf2t, Zfp46, Nup210, Akap7, Josd1, Pdzd11, Ttll4, Grin2a, Purb, Gpam, Jag1, Smad3, C7ORF31, Kcnj4,
CXORF36, Pnma3, Zc3h12c, Tcf24, Stk24, Aff1, Pex2, Wipf1, Hunk, Igdcc3, Ccdc47, Chsy3, Gas7, Eno2, Loxl2, Hspb8, ZNF780A, Peli2, Impg1, Runx1, Ulk2, DAZ3, C6ORF15, Asb4, Lrit2,
Pag1, Pappa, Pals1, C15ORF48, Rgmb, Steap2, C5ORF24, Pcyox1, Ntrk2, Igdcc4, Cxcl12, TVP23C, Rab38, Srebf1, Nfe2l1, Dgcr8, Naa50, Ankrd13a, Grm1, Cort, Kdm7a, Ppp6r3, Sema6a, Mob1b, Aff4, Mtmr7,
Tfcp2, Pde8b, Ttr, Cpeb4, Cldn2, Unc5b, Tmem245, Pabir1, Camk2n2, Foxj1, Cd44, Slitrk3, Dzip1, Styx, Arid4a, Gldc, Gpd1, Tnrc6c, Csrnp3, Fem1c, Efemp1, Adra2b, Cfap263, Zbtb20, Ptger3,
H2az1, Stx16, Sp8, Pdgfc, Pde11a, Oxnad1, Hpgd, Masp1, Rbmx, Myh10, Lrfn2, Tmem209, Arfgef1, Neurod1, Txlng, Adamts5, Cdh11, Eva1a, Ccdc85c, Tc2n, Hs6st1, Cnot11, Gapvd1, Gxylt1, Rab22a,
Fam43b, Sec22c, Hephl1, Sall3, Arhgap31, Pln, Atxn7l1, Kcnma1, Dnm1l, Cpsf7, Otulinl, Col4a4, Atp6v1a, Ak2, Pard3b, Cbx3, Lpgat1, Ints7, Rassf1, Gpc4, Micu3, Kcnb1, Slc39a8, Sftpa1, Ctdspl,
Crnkl1, Sh3tc2, Baz1b, Pkia, Ube2g2, Ubl4a, Cdk14, Dntt, Zfp706, Lrrc51, Celf5, Ywhaq, Luzp1, Grhl1, Rgma, Pim3, Slc12a7, Ascc3, Nrxn3, Zdhhc21, Tspyl4, Fktn, Tnfrsf19, Zfp516, Il6ra,
Cbx2, Mkx, Hmgcr, Afap1, Dlx1, Klk10, Tmem237, Acaa2, Slc7a1, Slc7a2, Rapgef6, Aff2, R3hdm4, Egln3, Tmx4, Acad8, Myo5a, Trpm7, Rin2, Nmt1, Hs6st3, Ldb2, Zbtb14, Nrcam, Tomm34, Syk,
Cpap, Cpne9, Gda, Dnajb5, Clba1, EIF2S3, Plxna2, F2rl2, Leprot, Dcaf8, Naa15, Tnfsf4, Khnyn, Hcfc2, Fam204a, Tom1, Ibtk, Slc60a1, Il11, Cd48, Abl2, Ankrd6, Pcdhb4, Gfra2, Vps33a,
Dennd2b, Arl13b, Serinc5, Gnao1, Ryr3, C3ORF70, Opcml, Timeless, Dennd1b, Myocd, Cnksr3, Ago4, Lhfpl1, Slco3a1, Fam241a, Wdr33, Plp1, Zc2hc1a, Kpna6, Pde12, Loxl3, Mn1, Mrps27, Adamtsl1, DCANP1,
Mtx3, Ubxn10, Elovl7, Ranbp17, Ankrd22, Rffl, Atxn10, TMED7-TICAM2, Rnf40, Lgals8, Adgra1, Gorab, Rhbdd1, Mmaa, Etf1, Ralgps1, Pkhd1, Vash2, Anapc13, B3galt5, Cimap3, Fat3, Ube2n, Nhlrc3, Cs,
FUT10, Nqo2, Fbxo11, Rfx7, Ralb, Epas1, Fmnl3, Bclaf1, Acsl6, Notch2, Smim12, Myo3b, Pnrc1, BLID, Taf2, Srcap, Apba1, Ldb3, Cert1, Desi1, Skap2, Prkacb, Cpsf6, Rims1, Pdgfd,
Heca, Nfkb1, Prpf8, Srgap2, Gatad2a, Fhod3, Mecp2, Col1a2, Slc12a2, Krtap7-1, Cc2d1a, Kctd17, Per1, Cmtm3, Nr1d2, Rgs18, Paqr3, Klhdc7b, Tle3, Creb3l1, Caskin1, Enah, Stmn2, Palld, Socs3,
Ptar1, Slitrk5, Bub1b, Traf6, Cntd1, Sphkap, Cdc73, TRL-AAG2-3, Aass, Calcrl, Hectd2, Kcnk16, Cdc42se2, Vgll3, Hddc3, Mid2, Plcl1, Nhlrc2, Mycl, Arhgef38, Exoc6, Tmie, Ppm1h, Gja1, Igf1,
Trim2, Pcbp2, Sirpa, Fam117b, Pdxk, Srgap1, Luc7l2, Zfp319, Szt2, Nrarp, Xxylt1, Wdfy2, Tlcd4, Pcgf2, Zfp365, Sptb, Abhd14a, Bcl2l2, BOD1L1, ZNF660, Egr4, Tnni1, C10ORF107, Ttyh1, Il17d,
Strn, Vti1a, Lig3, Kcnj15, Rbmxl1, Saxo4, Wnk1, Kif1b, Fam185a, Crim1, Kpna1, Trmt1l, Nav1, Otp, Sil1, Alkbh7, Tead1, Rundc1, Gprin3, C16ORF72, Dlgap2, Fn1, H6pd, Fads1, Npy1r,
Arl4d, Mef2c, Slc22a5, Sh3d19, Prrx1, Ipo5, Lcp1, Fras1, Pagr1a, Dnaja4, Me1, Atoh8, Usp24, Slc2a10, Elfn2, Pttg1ip, Tub, Wscd1, Dbt, Zbtb34, Ankrd49, Best1, Gde1, Ppp4r4, Dpy19l1,
Psmd7, Hepacam, Ppt1, Gipc2, Trim36, Ptgfrn, Ttyh3, Vwa1, Cry2, Aldh1a3, Scarb2, Mpc1, Nt5dc2, Mal2, Acsl1, Adcy7, Jade2, Endov, Pgk1, Psd3, Rasgrp1, Dnttip2, Mrpl30, Rbak, Bag5,
Fam216b, Tmem170b, C1galt1, Cpxm2, Slc16a14, Kcnq5, Sec62, C6ORF58, Rps13, Exoc5, Brpf3, Rnf169, Grin2c, Tpm4, SSX2, Tab1, Sorbs3, Slc25a10, Dnai1, Mapkapk2, Kcnq4, B3galt4, Pgap6, Pax8, Vcan,
FAM218A, Ykt6, Csf2rb, Inpp5f, Trmt10b, Gpx3, Adcy2, Usp9x, C2cd2, Dis3, Nfasc, Wdfy1, Xpnpep3, Sox6, Trmt9b, Map1b, Kbtbd11, Cd180, Plekhh1, Gfra1, Nipal4, Mab21l1, Ankrd34c, Sh3bgrl, Slc36a3,
Frem2, Dusp2, Lmo2, Erc2, Hmgxb3, Tanc2, Fkbp15, Spin1, CNTNAP3B, Ypel1, Nfam1, Poc1a, Zfp280d, Dcaf1, Pxylp1, Sftpb, Sftpc, Ark2c, Tmem150c, Kcnj13, Prr5l, Tmem156, Cygb, Neurod4, Stmn1,
Eml5, Tmpo, Ano1, F11, Cd99l2, Zfp629, Get4, Smurf1, Vstm4, Ntsr1, Gpr137c, Mtmr9, Rpl23a, Ano7, Glce, Cdk16, Cycs, Septin8, Smco3, Adgrg6, Pura, Dtx4, Ccdc69, Atg13, Slc4a4,
Them6, Jpt1, Has3, Map3k4, Tnfrsf1a, Dcaf7, Atpaf1, Smg6, Lhx8, Exd2, Slc25a3, St8sia1, Tmem128, Mtss1, Kctd15, Usp40, Prss23, Nipa1, Mroh6, Micos10, Nr3c1, Foxred1, Nmral1, Rcc2, Gpx7,
Atp2b1, L3mbtl4, Slc24a2, Zbtb38, Slc39a1, Epo, Bdkrb2, C17ORF75, Lrrc4, Kctd21, Ahcyl2, Git2, Zdhhc20, Tef, Spp1, Ccnd2, Trim9, Lrrc10b, Hnf1a, Gnptab, Mre11a, Zbtb18, Dnm3, Gtf2h1, Pknox2,
Slc6a1, Nrg3, Dnajb1, Marchf3, Lgalsl, Asb1, C5ORF15, C2ORF68, Cnot6, Snx18, Elp3, Them4, Atp1a2, Rad51d, Ica1l, Anapc15, Nmur1, Dcun1d5, Nt5dc3, Rap2a, Kcnj11, WASHC2A, Slc17a6, Faap100, Slc2a12,
6430548M08Rik, Hipk2, Cd83, Chtop, Edem1, Cmtm4, Ebf3, St8sia2, Ca12, Fcho2, Cemip2, Pou2f1, Apln, Plscr4, Gpank1, Snx19, Kif3a, Wbp1l, Erbb4, Gldn, Acsf3, Tfap2b, Sim1, Cnnm3, Ppcdc,
Adgrf1, Atg4a, Qrich1, Dcun1d2, Epha7, C20ORF24, Prdm1, Ercc4, Ptpdc1, Klf8, Sla, Sepsecs, Caln1, Rab8a, Dock9, C9ORF139, Mfhas1, Dip2a, Svip, Cnksr2, Plxdc2, Apbb2, FCRL4, Telo2, Rab6b, Ift74,
Sbk1, Wnt5a, Stac, Arrdc2, Pex16, Lrrtm2, Prkaa2, Snx9

Gene set: mmu-miR-3967
